Organism: Mus musculus
Source: miEAA, miRWalk GO mature

microRNAs (3):
mmu-miR-362-5p, mmu-miR-30e-5p, mmu-miR-425-5p

microRNA set: GO0070876 soss complex
